Organism: Homo sapiens
Source: Human Phenotype Ontology gene annotations

Genes with this phenotype in their diseases (3):
- LAMA3 (laminin subunit alpha 3): Severe generalized junctional epidermolysis bullosa (ORPHA:79404, occasional)
- LAMB3 (laminin subunit beta 3): Severe generalized junctional epidermolysis bullosa (ORPHA:79404, occasional)
- LAMC2 (laminin subunit gamma 2): Severe generalized junctional epidermolysis bullosa (ORPHA:79404, occasional)

Further genes annotated to more specific terms (14):
- ALG9 (ALG9 alpha-1,2-mannosyltransferase)
- CC2D2A (coiled-coil and C2 domain containing 2A)
- CCNQ (cyclin Q)
- FAAP100 (FA core complex associated protein 100)
- FREM2 (FRAS1 related extracellular matrix 2)
- GRIP1 (glutamate receptor interacting protein 1)
- ITGA6 (integrin subunit alpha 6)
- ITGB4 (integrin subunit beta 4)
- MBTPS2 (membrane bound transcription factor peptidase, site 2)
- MED12 (mediator complex subunit 12)
- MKS1 (MKS transition zone complex subunit 1)
- PLEC (plectin)
- ROBO1 (roundabout guidance receptor 1)
- WNT4 (Wnt family member 4)

Phenotype: Aplasia/Hypoplasia of the bladder
Absence or underdevelopment of the urinary bladder.
Identifier: HP:0010476
Synonyms: Absent/small bladder; Absent/underdeveloped bladder
Parent terms: is a Abnormal bladder morphology
Child terms with annotated genes: Hypoplasia of the bladder (9); Aplasia of the bladder (5)
